Disease: hand, foot and mouth disease
Species: Rattus norvegicus
Database: Rat Genome Database disease ontology annotations
Description: A viral infectious disease that results in infection located in skin, has material basis in Enterovirus A (Enterovirus alphacoxsackie), which are transmitted by contaminated fomites, and transmitted by contact with nose and throat secretions, saliva, blister fluid and stool of infected persons. The infection has symptom fever, has symptom poor appetite, has symptom malaise, has symptom sore throat, has symptom painful sores in the mouth, and has symptom skin rash on the palms of the hands and soles of the feet.
Identifier: DOID:10881
Synonyms: Hand, Foot, Mouth Disease; HFMD; vesicular stomatitis and exanthem
Parent terms: is a Coxsackievirus Infections; is a viral infectious disease
Evidence codes: ISO sequence orthology

Genes annotated directly (2):
- Ren (renin): treatment, ISO PMID:31638922
- Actb (actin, beta): ISO PMID:30817906
